# Gm22457

Organism: Mus musculus
Source: miEAA, NPInter mature

microRNAs (3):
mmu-miR-1949, mmu-miR-292a-5p, mmu-miR-6240
